NPAS3 (neuronal PAS domain protein 3)
Homo sapiens, ChEA3 tissue library, other lower GI

Content: genes co-expressed with the factor in samples of this tissue

Co-expressed genes (300):
CPM EPB41L2 KMO OVGP1 MDM2 TRMT9B AFF2 SOX17 ANKRD26 CEP162 MSX2 NME7 TEX56P SPEF2 SPATA17 SLC47A1 ENTREP1 CCAR1 SLC4A1APP1 DGKE SIAH3 CCDC146 KCNMB3P1 UNC79 LCA5L
ILDR2 EYA2 DCDC2 ZNF138 ZNF559 CCDC170 SPDEF PGR SLC16A12 SORBS2 KRR1 NAV2 STX18 RP5-1099C19.2 TENT4B MECOM TBC1D32 PAK5 FAM169A HEY2 SEPTIN7P1 NAA15 ATAD5 DLX6 PLCB1
SLFN5 TEC SRP72 DNAJC10 CFAP44 HOXB4 TRIM22 BMPR1B DHX40 LRGUK GCLC TTLL9 OXR1 ATP8B3 ESR1 EPPIN ZNF570 GPER1 VWDE DNAH6 CALM2P3 CEACAMP5 SCNN1G RP13-638C3.6 ZNF876P
STX16-NPEPL1 RDX NUP62CL RPS17P15 SLC1A3 FAM217A DACT2 ICA1L ARMC3 RP11-1236K1.8 CACNG3 EXTL2 CEP43 MTND6P25 H1-7 GPR137C BCAP29 CPAP BNIP3P6 ARMC2 RP11-162O14.1 RP11-162O14.2 CDC27P3 RP11-170L3.7 SLC10A7
ANAPC4 ZPBP ARMS2 STK33 OR5G5P RP11-290L1.4 ZNF674 C1orf141 NUTF2P6 TCAF1 MPPED2 AK7 RP11-312B8.2 RP11-369K16.1 DNAAF11 C6orf118 CEP128 AC006014.7 CFAP43 RGS7BP ACTG1P16 CRISPLD1 RCN2 ZNF280B TCERG1
ADCYAP1R1 RP11-363H12.1 RPAP3 GEN1 DGKH RPL17P43 SRARP ARGLU1 MDH1B DNAI4 PSIP1 KCTD1 CCDC160 BBS2 MRAP2 U2SURP FYB2 ZNF626 CEP290 CNTRL POLE2 ZNF98 CNTLN PIP4K2A DCDC1
CCDC138 SPRY3 AC024937.6 HDAC1P2 CYP39A1 LIMCH1 IFT74 WNT3A VWA8 EPHA5 PIK3R3 SLC39A6 EFCAB10 BANF2 DNMT3B PNISR ZSCAN31 HCN1 PABPC4L MAGI1 SENP7 ZNF100 LRRC18 CCDC171 DIO2
LENEP CDK1 ATP6V0E1P2 SRGAP3 PM20D2 LRRIQ1 CLEC4GP1 KLHL31 ZNF713 KCNIP4 LIMS1 SLX4IP NAA35 MIS18BP1 AGBL2 FAM111B FRA10AC1 MYEF2 ALG11 RABL3 MFSD2A PLIN5 CCDC66 IL5RA PHF6
SLFN13 SPAG17 FOXN4 NKTR MSANTD3-TMEFF1 RSF1 CNOT11 TFAM RP11-328C8.2 RBM25 TMEM178A ANKRD45 RP11-767L7.1 SFRP4 BNIP3P25 EXOC1 EBAG9 ZNF723 RP11-386M24.1 PGRMC1 TMCC1 DNAL1 NASP TUT4 SUB1
CEACAM21 PDE8B RSPH4A RFX3 MAP9 CEP55 CLGN PORCN DNAH11 CIP2A FAM81A PDS5B SLC68A2P ZNF681 RP3-423B22.5 CCDC112 MTBP CDC20B NPHP3 KLHL14 SLC39A10 MRE11 POC1B PDE10A CLHC1
EXOG HDAC2 HSPH1 ZMAT1 TRIM6 CFAP65 AC005795.1 XAGE3 FGL1 UBE2FP3 RMI1 STXBP6 TAGLN2P1 MAP3K19 ZNF10 SANBR METAP1 CIMAP1D MFAP3L WDR77 ENKUR ZNF680 FBXL21P RP11-793H4.1 GOLGA8T
IFT80 DNAJC24 KIF14 CADM1 EIF4E FAM181B RPL21P43 CTD-2542C24.14 BCL9P1 RBBP4 OFD1 ZNF714 CCDC191 MEIG1 NHS NOL8 AADACL3 ZNHIT6 TRDMT1 PCP2 RAD51AP1 NPM1P33 FAM90A25P ZFP2 AC007204.3
